restrictive cardiomyopathy
Caenorhabditis elegans, Alliance of Genome Resources disease annotations

An intrinsic cardiomyopathy characterized by impaired ventricular filling, with normal or decreased diastolic volume of either or both ventricles typically resulting from increased stiffness of the myocardium.

Identifier: DOID:397
Synonyms: constrictive cardiomyopathy; primary restrictive cardiomyopathy; RCM; restrictive cardiomyopathies
Parent terms: is a intrinsic cardiomyopathy
Child terms with annotated genes: hypertrophic cardiomyopathy 26 (1); familial restrictive cardiomyopathy 1 (4); familial restrictive cardiomyopathy 3 (4); endomyocardial fibrosis (1)
Evidence codes: IEA electronic annotation

Associated genes (20):
- fat-5 (Delta(9)-fatty-acid desaturase fat-5): implicated via orthology, IEA based on Desat1 (Dme)
- fat-6 (Delta(9)-fatty-acid desaturase fat-6): implicated via orthology, IEA based on Desat1 (Dme)
- fat-7 (Delta(9)-fatty-acid desaturase fat-7): implicated via orthology, IEA based on Desat1 (Dme)
- mlc-5 (Myosin-2 essential light chain): implicated via orthology, IEA based on MYL3 (Hsa)
- mup-2 (Troponin T): implicated via orthology, IEA based on TNNT2 (Hsa)
- myo-1 (Myosin-1): implicated via orthology, IEA based on Mhc (Dme)
- myo-2 (Myosin-2): implicated via orthology, IEA based on Mhc (Dme)
- myo-3 (Myosin-3): implicated via orthology, IEA based on Mhc (Dme)
- myo-5 (MYOsin heavy chain structural genes): implicated via orthology, IEA based on Mhc (Dme)
- sek-1 (Dual specificity mitogen-activated protein kinase kinase sek-1): implicated via orthology, IEA based on MAP2K3 (Hsa), MAP2K6 (Hsa)
- tni-1 (Troponin I 1): implicated via orthology, IEA based on TNNI3 (Hsa), Tnni3 (Mmu)
- tni-3 (Troponin I 3): implicated via orthology, IEA based on TNNI3 (Hsa), Tnni3 (Mmu)
- tni-4 (Troponin I 4): implicated via orthology, IEA based on TNNI3 (Hsa), Tnni3 (Mmu)
- tnt-2 (Troponin T): implicated via orthology, IEA based on TNNT2 (Hsa)
- tnt-3 (TropoNin T;Troponin T): implicated via orthology, IEA based on TNNT2 (Hsa)
- tnt-4 (Troponin T, skeletal muscle): implicated via orthology, IEA based on TNNT2 (Hsa)
- tpa-1 (Protein kinase C-like 1): marker via orthology, IEA based on Prkcd (Rno)
- unc-27 (Troponin I 2): implicated via orthology, IEA based on TNNI3 (Hsa), Tnni3 (Mmu)
- unc-54 (Myosin-4): implicated via orthology, IEA based on Mhc (Dme)
- wrn-1 (ATP-dependent helicase wrn-1): marker via orthology, IEA based on WRN (Hsa)

Further genes annotated to more specific terms (2):
acn-1, fln-1
